Transcription factor: SGSM2 (small G protein signaling modulator 2)
Species: Homo sapiens
Database: ChEA3 tissue library, hematopoietic
Content: genes co-expressed with the factor in samples of this tissue

Co-expressed genes (300):
NDUFB9P3, TRBV24OR9-2, RP11-521C10.1, SEPTIN7P3, RAB4B-EGLN2, EIF5P1, PURG, RPL35AP4, RP11-457K10.2, GPRASP2, GPR75-ASB3, DHX34, PCBP2P3, RPL7P36, RP11-829H16.1, KCTD10, RPL7P53, PSMD14, RP11-15J10.1, RTEL1-TNFRSF6B, SEPTIN7P2, IFT43, LENG8, CALM2P1, MAPK8IP3,
TMEM259, HNRNPDLP2, CICP14, RP11-232L2.1, RP11-104G3.2, MYO15B, FBRSL1, ANAPC2, HDAC10, INPP5D, IMPACT, ARHGEF1, EPS8L2, INPPL1, IGBP1, SUN2, ARHGAP4, UIMC1, LRCH4, HOXA3, ARRDC1, RP11-958N24.1, NPEPL1, PKD1P1, ATP8A2,
RP11-21C4.4, SNRNP70, C10orf88, MAP9, DGKZ, RP11-1212A22.1, CLCN7, PIK3R1, FMNL1, C11orf21, NCBP3, FBRS, TELO2, SYNGAP1, EIF1P5, PNPLA2, ARHGEF2, HNRNPL, ACADVL, GRK2, ABHD17A, SRRM2, CHPF2, ZDHHC8, CLASRP,
PARP10, AKT1, SF1, NUMA1, DDX39B, PIEZO1, NOP53, PBXIP1, GTPBP6, TBC1D9B, NEURL4, MBOAT7, WASH5P, JUND, RIN3, TNRC18, LTB4R2, RP11-8J23.1, ZNF575, RP11-488L18.4, ARHGAP45, RASGRP2, NEU4, SLC75A1, CIC,
VIM, RPL35AP21, CSNK1G2, SDF4, CCDC188, CHD3, RASAL3, LMF2, PLXND1, SH2B1, DCAF15, TUBGCP6, PER1, MYO18A, PKN1, LIMD2, PPP6R1, PPP1R12C, ATF6B, RAB44, H1-10, ZNF395, ATXN2L, MTA1, PPP6R2,
TYK2, KIFC2, OSBPL5, SLC38A10, KDM5C, ARHGAP33, REXO1, FBXL19, RP3-431A14.4, IGBP1P4, RPL26, PRR12, FLNA, KCNAB2, AC009517.2, ZNF316, MLLT6, DLG4, NCOR2, RP4-816N1.8, SBF1, TSC22D4, MCL1, PPP1R9B, AC068533.7,
STAT6, CYTH3, ACAP3, ACIN1, ATG16L2, CABIN1, MAN2C1, PBX2, NKAPP1, BRD2, CPXM1, CLIP2, TLE5, PLCB2, RPS27P14, HMG20B, UNC13D, MYO1G, MACROH2A1, DDX17, BAHCC1, CPSF1, MAN2B1, TP53I13, RP11-382B18.5,
U2AF2, USF2, JUN, SH3BP1, PLXNB2, SSH3, ZMIZ2, CCDC88B, ATXN7L3, SPI1, INTS1, RALGDS, KLF13, PITPNM1, CAPN15, TCEAL4, RALY, MBD6, GMIP, SART1, NBEAL2, MYO9B, AC093162.5, MIDN, KDM2A,
PPP1R15A, ZZEF1, GIGYF1, MYH9, TEPSIN, CARD9, PLEKHM2, ZNF358, SBNO2, ARHGEF18, RNF44, PPAN-P2RY11, SIPA1, SP3, NDUFB10, CNTROB, JUNB, EWSR1, CHKB, PNPLA6, IER2, RP11-815J4.5, FAM90A2P, DOCK2, MAFK,
SNX18, RP11-359P18.5, CYBA, SERTAD2, SPNS2, KMT2D, RPL10A, SUGP2, AKAP17A, FOSL2, UBALD1, ACTR1B, GYG1P2, FURIN, MGAT4B, GTF2IP8, RGS14, PREX1, AHNAK, GNA15, DNAH1, LZTS2, ZNF598, BTBD2, MEGF6,
RPL7P33, ZYX, TAS2R39, RP11-19P22.6, BPIFA2, SVIL, SF3A2, PRRC2A, LAMP1, GSE1, TGOLN2, FOSB, EIF4BP5, NDOR1, RPS24, RP11-718M20.5, P2RY4, RP11-16E18.1, PTPN23, PRAM1, PACS1, STRN4, PCGF3, CALCA, ARFGAP1,
KLF6, ANO7, RAB5C, KHNYN, RPL7P37, ZNF219, ADGRE5, ARHGDIA, OR7E41P, SGSM3, SNRPGP20, RPL23AP42, RHPN1, ZNF865, ZNF768, GOLGA8N, RP11-359P18.6, MAP7D1, AC013444.1, SAMD7, DNM2, RP5-966M1.6, GRIK5, NOTCH1, MIB2
